# chr1 54784281 54793926

Organism: Gallus gallus
Source: miEAA, miRBase Cluster precursor

microRNAs (1):
- gga-mir-7450
